Organism: Homo sapiens
Source: Enrichr library Rare Diseases AutoRIF ARCHS4 Predictions
Set type: genes associated with a disease
Resource: https://amp.pharm.mssm.edu/geneshot/

Genes (200):
A1CF, A2M, ABCB4, ABCC6, ABCC6P1, ABCC8, ABCG5, ABCG8, ACADSB, ACOX1, ACSM2A, ACSM5, ADH4, ADH6, AFM, AGFG2, AGT, AGXT, ALB, ALDH4A1, ALPK3, AMBP, ANG, ANGPTL3, AOX1,
APOA5, APOC1, APOC3, APOC4-APOC2, APOH, ARG1, ARHGEF10L, ASGR1, ASGR2, C1orf115, C2, C2orf72, C3, C4A, C4BPA, C5, C6, C8A, C8B, CASR, CFB, CFI, CHDH, CHGB, CPB2,
CPE, CPEB4, CREB3L3, CYP2C18, CYP2C8, CYP2C9, CYP2J2, CYP4A11, CYP4F12, CYP4F2, DEPP1, DPYS, ECHDC2, EHHADH, ELAPOR1, ENTPD5, EPHX2, ERO1B, F10, F11, F2, F5, F7, F9, FABP1,
FAM47E-STBD1, FGA, FGB, FGG, FGL1, FMO5, FNIP2, FTCD, FXYD2, G6PC1, G6PC2, GAD2, GC, GCH1, GJB1, GLYCTK, GOLT1A, GPX3, H6PD, HABP2, HADH, HAO1, HGD, HGFAC, HNF4A,
HPN, HPR, HPX, HSD17B6, INS, INS-IGF2, ITIH1, ITIH2, ITIH3, ITIH4, KCNK16, KHK, KNG1, LDHD, MAFA, MAN1A1, MAOB, MAT1A, MBL2, MLXIPL, MST1, MST1P2, MTND4P20, MTTP, NAT2,
NR0B2, NR1H4, NR1I2, ORM1, ORM2, OTC, PAH, PAPSS2, PARM1, PCK1, PCK2, PCSK1, PDE4DIP, PDX1, PIPOX, PLCXD3, PLG, PON3, PROC, PRODH2, PTPN3, PTPRN, QPCT, RAB17, RBP4,
RGN, RNF128, RP11-407N17.3, RP11-903H12.5, RP5-966M1.6, RPS6KA3, SAA4, SCG5, SCGN, SEC16B, SELENOP, SEMA4G, SERPINA1, SERPINA10, SERPINA4, SERPINA5, SERPINC1, SERPIND1, SERPINF2, SHISAL2B, SLC22A7, SLC28A1, SLC2A2, SLC30A8, SLC38A3,
SLC38A4, SLC39A5, SLC5A9, SLC7A2, SLC7A8, SLCO1B1, SMPDL3A, SUSD6, SYT7, TF, TGOLN2, TJP2, TMED6, TMEM176A, TMEM176B, TMEM37, TMOD1, TMPRSS6, UGT2B10, UGT2B7, UNC5CL, USP2, VIL1, VTN, YPEL2

Set: Diabetes mellitus transient neonatal
